# SKELETAL MUSCLE (BULK TISSUE)

Organism: Homo sapiens
Source: Enrichr library ARCHS4 Tissues
Set type: genes most highly and specifically expressed in a cell line or tissue across uniformly processed public RNA-seq samples
Resource: http://amp.pharm.mssm.edu/archs4

Genes (2314):
FRY, WNK2, TMEM143, RASA4B, DUSP13B, ATP8A2P2, RILPL1, MFAP1P1, ANKRD39, SLC25A30, CCDC69, ITM2BP1, CIART, NEO1, DIRC3, RAI2, SLC20A2, TUBA4A, LTV1P1, CXCR6, KLF9, OR1E1, CD93, PITX3, ART1,
ZC3H12C, CMYA5, FAM78A, KLK4, OR2S2, KANK3, CASTOR3P, SLC35G6, NPY6RP, TEX12, KARS1P1, RD3L, PTPRM, SPR, LMOD2, ADCY4, CLEC3B, MAPT, ECM2, SEC16B, MET, RAD23A, SOD3, TRIM32, CICP14,
ASAH2B, DRC11L, ARHGEF17, SUGCT, C1QTNF3, FXR1, TNXB, BTBD16, CYP4B1, HIC1, STEAP3, PPP1R3D, USP2, C2CD4C, ZNF366, ACTN2, ESAM, AQP4, PACS2, COQ9, COL21A1, ZNF436, KLF15, ADAM20, SLC6A10P,
KCTD8, ABCB6, MSRB3, KY, CDK15, GABRR2, MAP10, MEGF10, ANKRD2, DNAJA4, PPP1R3C, AIMP2, LCNL1, PPP2R3A, PARD3, PDE1A, RGS5, ENGASE, ADAMTS13, MROH7-TTC4, SYPL2, GYS1, KAT2B, RASSF10, LMO1,
RBM22P3, COX5BP2, HCG9P5, SLC1A7, HIVEP2, HMGCLL1, ASB14, ASB18, GOLGA6A, MB, HOXD9, ECSIT, DENND2C, BCL6B, PTGES2, ECEL1, ASPN, HSFX1, CAVIN3, TEK, SNED1, LARGE1, TAS2R20, DMD, OR2S1P,
FREM2, EFHD1, GSDMC, BCAP31P2, PLCD3, C4BPAP2, AMELX, CNTF, IMPA2, ATP8A1, ALS2CL, MSTN, PCDH1, KLRG1, HPN, PTPN2P2, CASZ1, OR51E1, CCER2, SMIM2, PTGES3L-AARSD1, PDK2, KIAA0408, RAVER2, PTGDR2,
NPNT, FOXO4, TAL2, CETN4P, CAMK2B, GPAT3, PLA1A, MID2, GOLGA2P7, CAMSAP1, UACA, CCDC89, NT5C1A, TAS2R13, ACTN3, POPDC3, BTBD18, MTRNR2L4, AQP7P4, GYG1, CRYAB, ENDOD1, KRT17P4, HNRNPCP7, SLC25A6P4,
CAVIN2, DYRK1B, DNASE2B, CCDC141, MYH14, OLFML2B, UBAC1, TRIM7, ACTG1P4, ANKRD20A17P, UBE2D1, ZNF358, BMS1P10, CPO, ACO2, RPSAP44, MID1IP1, CNTNAP3P1, AMPD1, PDSS1P1, IGFBP5, CLEC2L, SIM2, NUDT4P2, LONRF2,
ACOX2, BSNDP2, PDP1, SLC6A1, RALGAPA2, MLF1, AKAP6, TMEM74, ROBO4, ZNF300P1, HOXC9, OR2K2, SOX6, JPH2, TLE1, CMKLR1, ELOBP4, SBK1, CLEC14A, UBE2QL1, RETREG1, E2F8, KLHL13, HMGN2P35, BHMT2,
ACSM5, SH2D1B, SSR4P1, OSBPL6, PGPEP1L, PAIP2B, PARD3B, TEAD3, ACE, AKR7A2P1, POPDC2, GGT7, NEK10, TNFRSF13B, TNNT3, VN1R1, PRX, AQP1, UCN, GPR62, PRSS56, JAG2, ACSL1, SLC25A11, COL12A1,
DMGDH, EXOC3L1, NPEPL1, KIF26A, STIMATE-MUSTN1, PIGZ, ABLIM3, CACNA2D1, GSC, OPN4, ABCC12, SOCS6, HOXA7, PCDHB5, ZXDC, SCGB1D2, PPIAP13, OR5BK1P, SALL4P7, NODAL, AXIN2, DGAT2L6, KLHL27, ANKRD35, SLC2A3P2,
ITGA8, CALCOCO1, FLNC, MTMR9LP, ARHGAP6, HSD17B8, FH, EIF4E3, MYORG, ABCC6P2, RAB11FIP1P1, DAAM2, ENTREP1, HOXA9, CDH5, FAM162B, UBE2D4, GTF2IRD1, KLHDC3, SVEP1, VENTXP6, KLHL25, RNGTTP1, HSPB7, IL31RA,
MSH4, MYOC, CCDC63, SLC36A2, PNMT, EGLN1, YBX3, TMEM52, GPRC5B, CARD10, AQP7P2, NDUFA3P4, HLF, RET, NLRP2B, PTPRQ, FAM20C, CMA1, STRIP2, PDE3A, PGR, LGR4, PERM1, PZP, MVB12B,
RNF146, DEFB124, FNDC1, TEAD4, EMILIN3, LRRC38, TIMP3, NECAB3, RNF128, ARHGAP10, LRIG3, TBKBP1, RAB9B, IQSEC3P1, CD34, ZBTB46, HTRA3, PRSS42P, FAM13C, BCL2, STBD1, GOT1, FGF11, SEMA6D, ME1,
SYNPO2L, AVPR1A, FOXO6, AKAP1, LAMA2, LIMCH1, THAP9, APOBEC2, COL4A5, ALPK2, SHANK3, SUCLA2, HMCN1, CNGA1, CTF1, LEFTY2, DDTP1, SCUBE2, LMOD1, RANP4, BEST3, PTGES3L, FASTK, AMER1, NATD1,
CYB5R1, HDAC4, MMP28, PRRT4, ACTA2, AMOTL1, PCDHGB2, SCX, THRA, LRRC39, CAMK2A, LGI4, TATDN2P3, PKD1P5, METTL21C, VEGFA, DPYSL3, XK, CACNA1H, CTNNA3, PCDHGB4, VPS13D, FRMD3, SDHAP2, CRYBG3,
MIEF2, EBF3, KCTD9P4, PANK4, ADRA2C, RPL36AP33, RSU1P3, AGT, LIMS2, C8G, SHISA4, SACK1B, GUCA1B, TSPAN9, HBA1, KLHL41, MLIP, CLIP4, TMPRSS5, SH2B2, NUTM2A, DIO3, NOL3, PRKAA2, RGN,
RNF150, PYGO1, MSRB2, TBX18, SEL1L2, PKDCC, MYBPC2, ZBTB16, FABP4, NUDT4B, BIVM-ERCC5, SMPX, CRAT, LIFR, RASL12, NUDT12, TRBV24-1, HBB, C1QTNF9, PANX1, MT-TP, FHL3, NRN1, LDAF1, PLEKHH3,
AK1, CFD, VIM2P, ACACB, RPL7P3, PENK, SLC12A4, SIRT2, SBK2, GLT1D1, PLCL1, PHKG1P2, FOXD3, LRRC77P, PGBD4P3, SCN4A, DYSF, DMPK, DUSP26, NKAIN2, SLC22A5, DIO2, ARHGEF25, BNIP3P5, COPZ2,
KITLG, ALDH1L1, MIB2, EYA4, SLC2A12, PCDHGA4, THBS4, EGFR, CCNL2P1, HSPA12B, PCDHGC5, LARP4P, GARIN5A, RRAD, ENPEP, GJA4, KRT8P44, PCDHGA3, DDO, PCDHB3, ADAM21, NLRX1, RASSF9, TTN, SH3BP5L,
KSR1, OBSCN, TCEA3, HOXA11, NANOS1, DPAGT1, TRAK1, REM1, TMEM150A, CPEB3, LAMB2, C1QTNF9B, GDF10, SMOC2, USP28, TPPP3, MPC1, ZNF132, BOLL, NYNRIN, SPATA25, PPP1R3B, ARHGEF37, FTLP15, PWWP2AP1,
PRKAB2, LBP, KIF1C, SRL, LRRC66, ADHFE1, CFH, ISOC2, PRKCQ, NKAPL, THSD1, KIF25, WNT11, PKD1L1, VEGFB, CAND2, LYVE1, RASD2, SUGT1P1, PPL, MYPN, RNF169, PDGFB, LMX1A, CEP85,
UPK3A, TBX2, MAP3K6, SLC22A14, PROX1, MYF6, GRB14, SCGB2B3P, DTNA, ALDH5A1, ADH1B, ACSS2, ZNF438, ATP23, PZP2P, SLC25A23, PSMC1P1, MROH8, ARHGAP42, MYH13, PGP, ASB2, PFKFB1, CARNS1, NNT,
ITIH3, OR13J1, KCNE2, COL7A1, PIP4K2B, KCNT1, SIX2, FRAS1, PTPDC1, MYH7B, PCDHGB1, CIMIP2B, FBP2, PRKAG3, MAB21L1, NEURL1, TRABD2B, CAMK2G, SPARCL1, AOX1, NDUFA3P2, EIF4E2P1, COQ10A, KLHL11, PDLIM1,
EPDR1, RNF144B, GPT2, SLC25A42, HSPG2, HSPB1P1, MYL9, CD99L2, GYS2, NDRG2, SMIM13, SNCG, ZNF787, HPCAL4, COL15A1, SRMP2, RPL3L, NFATC1, FGF10, TFEB, OR7E13P, RHOD, KRT31, HOMER2, BAG3,
HCCS, USP25, IGIP, ACSS3, TTC36, ARVCF, OSTN, TRIL, USP13, ABCA11P, SIRT3, GHR, KLKB1, PLEKHA4, IGSF11, HTATSF1P2, TMOD4, MTLN, MYOT, SGCA, ADAMTS9, CFAP61, NES, NXPH3, THBD,
MN1, SPEG, RNF123, ADSS1, ZSCAN31, KLHL22, MUC22, ANKRD9, PCDHGB9P, CDCA4P4, SGCB, FAM219A, ATP2B2, SEMA6C, P2RY1, TM6SF1, SETP17, RBPMS2P1, FYCO1, EXTL1, OBSL1, PGM1, HEXIM2, TMIE, PPP3CB,
PCDHGA12, EVI5L, DLL4, TPMTP2, KHDRBS3, DUSP3, CBX7, RBM38, TMEM233, FBXO31, SLC45A3, KDR, KCNIP2, NDUFB5P2, MMP15, CYP4F35P, ATG4D, LSM14B, KAZALD1, CELSR2, ADH1C, DCUN1D2, ZNF768, NT5M, ANGPTL7,
NR2F2, YBX2, BIN1, IL34, OMD, VWA7, PVRIG, HSPE1P21, DCT, HSPB6, DUSP29, PCDH12, DMRT2, HCN1, ZER1, PCDHB15, MYLK4, CHST1, HBA2, TNNC2, STX16-NPEPL1, PHKA1P1, GSTM4, CKM, TAS1R3,
SH3BGR, TIMP4, ZFP3, GSTT2B, PI16, PRRX1, PEX5, ANKRD1, DKK2, TECRL, PODN, SYNC, FAM47E-STBD1, ZNF629, ABLIM2, ACHE, IDI2, GFRA1, SLC26A9, SERBP1P6, PCDHGA2, FSBP, OR7E29P, ATOH8, UNGP3,
TMEM88, PTP4A3, SLC29A2, DEPTOR, ESRRA, GOLGA6C, GAMT, FEM1AP4, ZDHHC11, OR9A2, KCNN2, MYOCD, ZNF710, IGFBP6, SNAI3, CAPN6, TARS3, CLDN5, ARAP3, LMCD1, ZNF112, MAPKAPK3, LMOD3, RPP25L, SYNM,
MAP2K6, HABP2, HJV, PLPP1, CCDC140, AQP7, CIMAP1D, GOT2, KIF28P, ACOT8, RPL12P24, ANKRD23, PCDHGB3, FNDC5, AQP7P1, NCBP2L, PPIC, LVRN, EDNRA, ROPN1B, IGF2, ABCA8, TCF15, PHYH, ITGAD,
MACROD1, ANKAR, LMO7, ASB11, USO1, HSPA12A, PAQR4, MAPRE3, APOD, PA2G4P3, ADRA2B, COL3A1, PKDREJ, SCN1B, CYP4Z2P, CHODL, MTRNR2L2, PYDC1, CATSPER4, IL12RB2, CLPB, SLC6A8, IGSF9B, THRSP, HYAL4,
CNNM4, ZFPM2, CNNM3, ART5, ZNF541, RPSAP38, PCDH19, HOXA13, FEM1AP2, SMYD2, NID1, NR3C2, CUTC, ABCA10, ZNF658B, IRX6, CDH15, FRMPD4, PPP1R1A, SOX7, AGAP5, PKMP3, PRSS46P, SERINC2, AGTR1,
TRBV25-1, SLC25A4, TP53INP2, ACYP2, TLE2, C6, OR6L2P, CHST3, RAP2CP1, CASKIN2, SLC25A15P5, CYCSP4, ADCY2, MTAPP1, NEU3, ADAMTS15, SERPINA5, MESTP1, TSPAN15, ZNF524, TBC1D8, MOCS1, FAM185A, OGDH, AMOT,
PLVAP, RASSF8, H2BC21, LDHD, ECSCR, VWFP1, NDUFB4P2, ADIRF, COBL, B3GALNT2, COX7A1, GPAT2, JCAD, PRG4, PALMD, TM4SF1, CACNG6, COX4I2, PCBP4, SNRPGP18, CHRNA10, TMEM38A, BMX, SLC16A8, DMRT3,
SLC25A34, FTCDNL1, ACTC1, EGFLAM, HOMER3, STARD13, IGF1, MFAP5, PACSIN3, HCRTR1, AVPR2, RHOBTB1, FILIP1L, TMEM100, LINC00328-2P, TMEM182, ZPR1P1, TRIB1, SLAMF6P1, AMD1P3, FAM151A, ADGRF2P, MAF, GPRC5C, COL6A2,
SUCLG2, SMPDL3A, TCAF1P1, TRAPPC9, VWA8, PRRG1, SLC2A4RG, NPR2, KCNQ4, MAFK, FHOD1, KALRN, NRAP, COX10, TMEM117, OGN, S100A1, KCNA2, SNTA1, PXDNL, CHCHD10, FTH1P19, PROB1, HNRNPA1P66, GPD1L,
SMIM9, GRIP2, TCAP, CCDC85A, PARVB, FLT1P1, P2RY2, FAP, ZC2HC1B, EDA, NEURL4, FBXO10, ZNF704, ANO1, RPL12P20, OR5BT1P, SHMT1P1, CYP4Z1, CDH20, NOP9, SOX18, SLC38A11, OLFML1, ARHGEF15, SLC41A1,
ITGA7, ASB8, CCDC192, MITF, MYH1, YPEL2, SRPX2, TENM3, EML1, ANGPT1, OTOGL, SH3D19, GGTA2P, C1QTNF7, POU1F1, HBEGF, SETD3, DGKD, GIMAP6, RPSAP20, CLIC5, WIPI1, MUSK, SCT, CCR3,
GPR157, IRX3, ADPRH, NR2F6, TMEM252, MAP4, UBR3, ATP5MKP1, CHRNG, CHRDL1, LTBP4, GMPR, DNASE1L1, KCNA7, ISCA1P1, ACKR3, HDAC11, PCDHGC4, DNAJB2, EEPD1, RERGL, COQ3, OPTN, CIPC, ZRANB1,
MYH3, ZXDA, RPL18AP2, EBF2, DIXDC1, AMIGO3, SEMA3F, PGAM2, PPP1R3F, ARHGAP24, PPP1R3A, PHTF2, MXRA8, ASB1, TDH, TRIM50, APLN, MUC6, CORO6, CCDC68, BTBD6, MT1X, PDE4D, PPP1R1C, GADD45G,
CRIPTOP6, RPUSD4, CACNG1, RAB11FIP3, CAV1, SLC29A1, CFAP58, SH3RF3, ALG1L1P, RSL24D1P6, ANK1, PDGFRA, ADAMTS17, PLAC9, RXRG, TSLP, DCAF6, KCNA5, ART3, CKMT2, TPM2, YBX1P3, SSC5D, SAMD4A, LINGO4,
NEXN, ASAP3, ITIH2, ZNF449, MRAS, EPHA3, PAX3, FHL5, TLCD4, FBLN2, TCIM, LNP1, OPLAH, MEDAG, ATP1B4, WIPF3, PKNOX2, GAS6, MYO18B, PREP, GCSHP5, CHRNA1, ACR, RXRA, PRODH,
UCP3, MYL3, PRKG1, TBC1D3JP, EPM2A, FBXL22, PDLIM3, SIX1, ANOS1, HHATL, STRADB, HOMER1, PAGE4, PIK3C2B, PINK1, TBX1, SLC35G3, PEAR1, RAPGEF5, NDUFS1, HRAS, PDE4A, SETD7, ANK2, LAMC1,
LDB2, RTEL1-TNFRSF6B, CHRD, SBK3, LRRN1, SH3RF2, ITGBL1, FRZB, MTND6P5, KERA, AVEN, CHRNB1, KLHL10, VIPR2, TMX2P1, CXCL12, BATF2, FAM149A, SPTB, PPFIA4, TRIM72, TOM1L2, CCL14, GIPC2, TMEM204,
PCDHGA9, SYNPO, CITED4, RORC, FAT4, ERICH4, SIGLEC1, DMTN, HEY1, BUD13P1, MRPL9P1, GARIN1A, CRADD, ITGA9, ZYG11B, SLC49A4, CCDC197, YBX1P1, MEF2C, AOC3, SELENBP1, SHOX2, PTPN20, ADGRL4, PPP1R14C,
ZNF205, LGR5, KLHDC8B, PHKA1, NME9, AIG1P1, NUAK1, TGFB3, THNSL2, NXN, ALDH1A3, HSPB2, RYKP1, RYR3, MXRA5, GALNT18, DBNDD1, LRP5, NOXA1, KL, RNF152P1, PRDX2P3, TM4SF18, LDB3, SNX18P10,
CD36, TNNI2, KLHL38, GBE1, EN1, LOXHD1, HOXA3, HSF4, KCNMA1, MTND3P25, AIF1L, SLC28A1, ANO5, DRD2, FHL1, RBM20, CENPB, SLC25A27, KLHL33, APOL5, RAPSN, TMCO5B, CCDC106, STAC3, CA4,
FAM186B, CYC1, PRSS48, HIGD1B, ABCA6, AUH, TRBV24OR9-2, IRAG1, SSPN, HSDL2, GASK1B, FBXL17, GPC4, SPATA24, KLHL29, TECTA, CAPN3, ZNF727, VLDLR, PRADC1, PTPRB, IPO13, MYRIP, EPHB1, DNAJB5,
CBX3P4, AHCYL2, STIMATE, CSPG4P11, STUM, FLT4, FBXW10B, IGFN1, ACKR1, ANKRD37, CYYR1, DCLK3, CLSTN2, INCA1, ACVRL1, TAS2R19, MYLK2, RHBDF1, BCAR1, SSXP10, COX5BP3, SMTNL1, SFRP4, PWWP2B, CYP26B1,
CLCP1, BNIP3P42, THRB, TMLHE, RAMP3, CLNS1AP1, ENO3, SHROOM4, CSF3, SLC37A4, TMEM201, ZNF603P, PPTC7, FMOD, ARHGEF6, MYL1, GPR179, SMAD3, UNC45B, DEXI, E2F6, GAREM1, OVCH2, MRC2, LBX1,
FAM131B, NIPSNAP3B, MYH11, MYZAP, NRG4, AKR1B1, TAF6L, SPAM1, PRR16, LTBP1, ATP2A2, FOXS1, MTARC2, HRCT1, DCN, MMP27, PEX12, DPY19L2P3, BEND7, TMEM215, PPP1R12B, TBX3, PODXL, COL11A2, FEM1A,
SPTBN4, LCN1P1, NUDT13, CA2, HOXA6, CMBL, MYOM2, ENPP5, LIPT2, PLEC, ADAM3B, RGS6, NOTCH4, ASB15, FGGY, TNMD, SDR9C7, KIAA1671, PKIA, TRHR, ADCY5, PRELID1P3, CGB7, PLCD4, GUCY1A2,
YBX3P1, ZNF75BP, PRSS44P, ZDHHC11B, UBL4A, HSF2, RILP, FXYD4, ANGPTL1, LRRC3B, DNM1P34, KRT8P12, EHBP1L1, MYCT1, AKR1C2, PPM1J, FKBP1AP2, MEF2D, ADAMTS12, HMGB3P10, UGT3A1, MRPL40P1, CCDC17, FAM43B, KCNK7,
RNASE1, IQSEC2, KPNA3, DRC4, ZBTB18, MUSTN1, LRRC32, CYP11A1, TPM3, NHERF2, STH, SNX21, MYOM1, CACNB1, FGF1, B4GALNT1, BMPER, ZNF750, FAM181A, MUC20P1, SLC25A12, RPSAP70, LTF, RAB3IL1, BMS1P3,
AGMAT, COL6A6, ADAMTSL5, CLCN3P1, MYOZ2, ACTA1, USP54, NRG2, PFKM, NID2, GCOM1, CLCN1, AGL, RGS9BP, AMIGO1, FXYD1, OSBPL11, PAQR9, TSPAN8, PSMD4P1, LSMEM1, TEF, TMOD1, RCC1L, G0S2,
LRRC20, RTN4IP1, MASP1, DOCK6, BMP4, C1QTNF3-AMACR, ZNF703, ROS1, MYOZ3, NEURL2, TBC1D3P5, TESK1, TOM1, ARMCX1, TBC1D4, BMP2KL, CHRDL2, KLF4P1, ADAMTSL4, BMPR1AP1, ENTPD2, TOMM40L, TMEM14EP, SUCLG2P2, RBFOX1,
RAMP2, HOXD8, HOXC4, SFXN4, ZBTB47, RCAN2, ZMYND12, SNTB1, FBXW11P1, LRIG1, LAMA3, SNX18P1Y, UFSP1, PGM5, TRPT1, RAPGEF3, MRPS36P4, FCF1P5, COL4A1, CTXN3, GIMAP8, CYP4F12, YAP1, TBX15, HOXA5,
KRT17P7, TNS1, FBXO32, RHOBTB2, CLCN4, DLAT, PRPF40B, ANKRD46, COL6A1, ETFDH, RAMP1, CLTB, CIDEC, ABCB4, TMEM178B, NOTCH3, NMNAT3, MAP2K5, FZD9, CHSY3, HDGFP1, CATSPER3, ADAM33, CCN5, SOS2,
SVIL, COX6A2, CA3, VAX2, ATP8B5P, BAAT, NUTM2D, SMYD1, SPRY2, MARK3P1, ZNF33BP1, RNASE13, TIE1, PTPRU, MBL1P, SLC47A1, PCDHGB7, TNS2, B4GALT2, ARHGAP36, F10, LRRC37A7P, CAV3, RYR1, CEBPB,
RPL31P20, CES3, SMOC1, SCARA5, ZKSCAN8P1, TSPYL5, SERPINF1, CILP, PADI2, FAM220A, GOLGA6D, MYBPC1, GAS2L2, KIRREL1, PDLIM5, ADRB2, TRIM54, MYH4, ENO1P4, TENT5C, MTND3P22, APLNR, BPIFB9P, LUM, PDHA1P1,
SCRIB, DHRS7C, XIRP1, ZNF25, PDE5A, SLC24A3, GPC1, A2M, HADH, MTCO1P1, RBM24, FAM133CP, ABTB2, SPX, TEAD1, RASA4, IRX5, OR10AB1P, TNNI3K, AVIL, TXLNB, INPP5J, TUBA8, FZD8, SHISA6,
ACADL, ISLR, FHOD3, GULOP, OR7E47P, PDCD2L, PALD1, TCP11L2, HCFC1R1, CAVIN4, GAS2, SYTL3, CYP39A1, RUSC2, ACOT1, PRCD, ARRDC2, LIMS4, IDH2, ITIH5, ALX3, ADAM21P1, KLHL31, DDN, STAG3,
LDHAL6FP, MFN2, OTUD1, RGMA, CCDC110, BCAP31P1, MROH5, MYL2, P2RX6P, ST6GALNAC2, CRHR2, FAM89B, FRG2KP, KCNJ11, TNXA, ZFHX4, MCAM, DPT, CEACAM16, MGP, PPM1L, OR5K2, PHB1P7, NFE2L1, BRF2,
ADPRHL1, CCDC39, PLA2G4C, DIP2C, NTMT2, CYS1, BEND3P3, MAST2, ARPP21, CYGB, MYO7B, TPRG1, AMOTL2, CHAD, CARM1, NMRK2, ACADS, MOB3C, COQ2, TAS1R1, BTBD1, TPPP2, SMARCD3, CASQ2, OR7M1P,
DAB2IP, GPR17, MYADML2, PDHX, SCN7A, TMEM63B, GPR61, WSCD1, HIPK4, BTNL9, DOK5, KLHL40, HECTD2, PRSS50, ASCL5, CLCNKA, PLIN4, RFESD, POPDC1, PTPN21, KRABD3, NPHP1, TMEM38B, NKAIN1, PALLD,
SCGB2B2, ADAMTS5, OR2C3, PRSS45P, COL4A2, ADCY9, CCN3, PSEN2, SPAG17, DDX3P1, GJA5, RNF157, HOXD4, RPS6KA2, ZIC4, CPXM2, HOXA4, MTUS1, GPX3, NHLRC1, KAT14, CD38, MYOZ1, CRY2, DAPK3,
ABRA, TPST2P1, ASB5, HOXA10, SLC35E4, SYNPO2, USP19, PRKACA, TADA2B, CAVIN1, ZNF491, SHROOM2P1, ZIC1, SNX18P25, ZKSCAN2, GPER1, SPSB4, PHKG1, HMCN2, LRRC14B, TSEN15P2, RGMB, ASB16, TSPYL6, THPO,
PMP22, MAGEA8, SORBS1, CALML6, NPR1, DOK7, FRMPD1, KCNJ12, CD300LG, INPP5A, SLC10A6, CYP4X1, PTPN3, PI15, SRPK3, ABCC9, PLN, ZCCHC24, VN1R107P, GADL1, RAB28P5, GDF1, HEYL, ZNF33CP, HSPA1L,
MYLK3, DUSP8P1, GEMIN8P4, SPRY4, PDZRN3, ANO6, SOX17, HSPB8, FZD10, ANGPTL2, SVIL2P, RHOQ, CACNA2D3, TNNC1, USP38, PPP1R27, CCM2L, PCDHB7, FZD7, OR8R1P, COXFA4L2, MLXIPL, P2RX6, AFAP1L2, LCN6,
TSHR, DNAJB4, HRC, NDNF, PELI3, SETP6, METAP1D, SLC7A2, MTSS2, MEOX1, MAMSTR, DCHS1, CPED1, CDC37L1, ZNF423, CX3CR1, ANKRD20A19P, GLRB, ENPP4, FZD4, SLC9A2, JPH1, MYOG, PDE2A, MSS51,
REEP1, ASB4, PLEKHM2, FAM50B, LIPJ, RASIP1, GDNF, FAM174A, CCDC3, HOXC10, HFM1, SYF2P2, PPP3CC, DUSP8P5, NTF3, HOXC5, ESRRG, MYL6B, C1QTNF2, PRPS1P2, HIPK3, USP6, SPATA22, MYOM3, MTRNR2L11,
DOCK9, CYP27A1, CSPG4P10, FLT1, XPO4, MAP6D1, KLHL34, DPRX, TTC4P1, XIRP2, VWF, SPRY1, OSBPL1A, ECHDC3, TNNI3, COL16A1, LYNX1, RETSAT, ADAM23, PKD1P1, KCNN3, TRARG1, GAS1, ITIH4, GCSHP3,
CALCR, TPD52L1, TACR2, CSNK1A1P1, PCDHB12, CHRND, MRPL37P1, MYH15, RITA1, ZHX2, SCMH1, SGCD, SLC2A5, RTL1, ISM1, PDLIM7, TESK2, LOXL4, C1QTNF5, LSMEM2, NOTUM, ZNF76, SIX4, CSPG4P13, RNLS,
TPT1P12, ALDH4A1, PTCHD3P1, PCDHB4, FEM1AP1, MYH2, EPAS1, CNTFR, METTL21EP, ZNF385B, MYL11, PDE7B, SMCO1, SLN, ADGRF4, ARHGEF10L, KIAA1217, PDE4DIPP1, ACTG1P18, SLC25A25, PTH1R, ZNF784, PLIN5, TRIP10, PKMP1,
MS4A8, HOXC8, TTYH2, GATM, RTN4RL1, ANO2, ABCC5, MLYCD, TNNT1, MUC3A, DDIT4L, AMH, A4GALT, NIBAN1, IGDCC4, ZHX3, PDE4DIP, LCN8, NFIX, GNAL, FMO2, MFAP4, PDGFRB, LY6K, GBX1,
MAPK12, MAMDC2, DAG1, SLC8A3, VGLL2, SLC38A3, AMHR2, HSPA2, MTRF1LP1, IL11RA, KRT16P6, MYH7, SMTN, AKR1E2, CYTH3, FREM1, DAPK2, MYBPH, PWWP3B, TRIM63, OPN5, TMTC1, COL5A1, KRT42P, PER1,
ZDHHC1, RNF180, KCNQ5, CPT1B, ALX4, CSPG4, RRAGD, AFG3L2, FBN1, LHX6, DIPK1C, RASA4DP, ITGB6, HOXC11, RASL10B, ENDOG, SCN4B, PKD1, CYP2J2, COLGALT2, AFAP1L1, YIPF7, GPR79P, UBTD1, RPS10-NUDT3,
MKNK2, PKP1, GPAM, PLA2G4F, HMGCS2, KLF14, CRLF1, IDO1, SEMA3C, LRRC2, MYO18A, TTLL11, IL17D, NR1D2, CLUH, ASB10, PARP3, ID1, GREB1L, CD248, STAB1, MYLIP, FITM1, TRDN, MYOD1,
RPL7L1P2, PAX7, SMTNL2, WWP1, SLC22A3, FGF6, PLEKHF1, MKRN5P, PPP2R3B, ADGRF5, SIM1, FCN3, NFIC, TSPAN18, ATPAF1, ERBB4, BMP5, MEOX2, RBFOX2, CA8, GPD1, VIT, TINAG, ERG, TLN2,
ST3GAL3, GASK1A, TMEM108, TGFB2, N4BP3, ME3, FAM47DP, ITIH6, TSSK1A, PITX2, PLIN1, PATJ, UNC13B, NDUFB4P6, ATG4A, COL4A6, FBXO40, KLHL30, TPPP, P2RX5, BOC, DBNDD2, GRB10, FHIP1A, DPF3,
C1QTNF1, KCNJ8, TWF2, LRRC52, DGCR6, SLC25A20, KCNS3, TMEM70, PDGFRL, RHOU, DLK1, NIPSNAP2, AAMDC, CHKB-CPT1B, MESP1, GPIHBP1, PCDHGA11, ADAMTS19, ADCY1, LRRTM3, WWP1P1, RELL1, COLQ, DIP2C-AS1, PDK4,
DES, ASPRV1, LPL, COL4A3, FIBIN, SLC4A11, CLYBL, SIX6, RTN2, HMGN2P15, NEB, KBTBD12, JSRP1, ENAM, FAM53B, PCDHGA7, PTGFR, TRMT1L, TYRP1, BCL6, NSFP1, PAX1, RPL9P16, MPP7, LRP4,
KLHDC1, MFAP3L, ZFYVE9, PRKN, LRRK2, UHRF2P1, DMRTA1, ENTPD3, ADGRA2, FAM78B, FATE1, IL25, RFLNA, ZP3RP, GALNT15, HS6ST2, HOXD3, SEPHS1P6, MOGAT1, SLC25A6P5, LDLRAD2, NR1D1, CERS1, ECPAS, ABI3BP,
GPR146, TSPAN7, IP6K3, ESR1, SLC2A4, COL4A4, KRT18P62, EMCN, CADM2, HYAL1, CTSF, LGALSL, ACAT1, NTF4, LRP3, MKRN2OS, ALPK3, TAS2R15P, FABP3, FXR2, AGBL1, TXNRD3, IL33, MYH6, CPTP,
CDNF, KIF13A, IQCH, CUEDC1, OR7E2P, CAP2, WNT9A, NEURL1B, PCOLCE2, SGCG, HS3ST5, NPY1R, CFAP100, AMY2B, KRT18P60, MAPK4, TLL1, BHLHE41, EEF1A2, SOBP, TINAGL1, TDRD10, XG, PPFIBP2, SCN2B,
LTBP2, PLXNA4, HSPB3, ADAM20P1, MCU, KBTBD13, SETBP1, TMCC2, FGD5, CCDC121, RSPO3, PYGM, LNX1, NUDT8, OR13E1P, SPAAR, CCDC28B, H1-9P, TP63, ACOT2, OR8T1P, TACC2, ATXN7L2, PRPH2, MYH8,
PLAAT1, SLC26A10P, TMEM47, PLCL2, SNRPGP4, CLEC4F, NRSN1, HIBADH, MMRN2, CMTM5, SIRT4, SLC38A4, EPHX1, ATP1A2, SEMA3G, KIF1B, SAMD13, ASPNAT, TTC23, MAP3K7CL, RARB, COL14A1, GOLGA2P10, SNX18P12, SLCO5A1,
SELENOP, FSD2, COL5A3, ESRRB, SESN1, PCDHGB5, CXXC1P1, BMP6, EFCC1, ZNF865, IRF2BP1, F8, MCF2L, PER3, MAOB, ASB12, VEGFD, ATP13A5, ALDH1A2, DVL1, CDH13, CFL2, VDAC1P2, OSBPL7, CSRP3,
ITGB1BP2, TNNI1, SLC22A4, PCNT, SH3GL1P3, WFIKKN2, ZNF41, TRIM55, IRS1, ARX, EGF, ZNF853, ECI1, CNKSR1, MARK2P8, TRIM45, SEC14L5, HEY2, LRP1B, LONRF3, TMCC3, SPSB1, MAS1L, BCO2, LIN7B,
FEZ2, MAGOH2P, CACNA1S, IGKV1OR9-2, ACOT6, PLXNA2, TPM1, CDH23, PALM2AKAP2, GKAP1, MAPKAPK2, FAM184B, PLPP7, JAKMIP3, RAPGEF1, MRLN, PTGDS, PRR34, VPS26BP1, WDR62, TICAM2, PPARGC1A, PNPLA7, INPPL1, NRL,
CECR2, KIF16B, HOXC6, SLC19A2, CLTCL1, ADAMTSL2, ATP2A1, CASQ1, RTP3, FILIP1, PEBP4, PARM1, CFAP46, ACADM
